Organism: Homo sapiens
Source: DSigDB
Evidence: ChEMBL activity

Targets (2):
- CYP3A4 (cytochrome P450 family 3 subfamily A member 4): Potency 6309.6 nM
- SMN1; SMN2: Potency 12589.3 nM

Compound: Necrostatin-1
